# positive regulation of non-canonical NF-kappaB signal transduction

Organism: Drosophila melanogaster
Source: Gene Ontology annotations
Aspect: biological process
Evidence codes: IMP mutant phenotype

Any process that activates or increases the frequency, rate or extent of the non-canonical NF-kappaB cascade.

Genes annotated directly (1):
- Tak1 (TGF-beta activated kinase 1): involved in, IMP PMID:14519762

Identifier: GO:1901224
Synonyms: activation of non-canonical NF-KB signaling; activation of noncanonical NF-kappaB signaling; activation of noncanonical nuclear factor kappaB (NF-kappaB) pathway; positive regulation of NIK/NF-kappaB cascade; positive regulation of NIK/NF-kappaB signaling; positive regulation of non-canonical NF-KB signaling
Parent terms: is a regulation of non-canonical NF-kappaB signal transduction; is a positive regulation of intracellular signal transduction
Regulates: positively regulates non-canonical NF-kappaB signal transduction
